# PMC3564263-msb201265-s8.xls-Down-regulated genes-Lipid Metabolism

Organism: Homo sapiens
Source: Enrichr library Rummagene signatures
Set type: gene sets mined from supplementary tables of open-access papers
Resource: https://rummagene.com/

Labelled down (122):
ABCD3, ACAD9, ACADL, ACADM, ACADS, ACAT2, ACBD4, ACOT9, ACP1, ACP2, ACSF2, AGPAT2, AGPAT5, ANXA2, ANXA2P2, ANXA7, ANXA9, ATP11B, ATP13A3, ATP2B1, BPNT1, CASK, CCT2, CDIPT, CDS2,
CEPT1, CHKA, CHPT1, CNBP, CRLS1, CYB5A, CYP20A1, CYP2S1, DCTN6, DECR1, DECR2, DGAT2, DGKZ, DHRS7B, EBPL, ECHDC2, EIF2B3, ETFA, ETNK1, FAS, FDPS, FDX1, GPD1L, GSTA1, GSTA2,
GSTA3, GSTA5, HADH, HADHA, HDLBP, HEXA, HSD17B4, IDS, INSIG2, ISYNA1, KLHL27, LPGAT1, MCAT, MCCC1, ME1, MED1, MSMO1, MTMR6, MTMR9, NACA, NUDT3, NUDT4, OSBPL3, OSBPL6, OSBPL8,
PCCB, PELP1, PEX19, PIK3CA, PISD, PITPNB, PITPNC1, PLAA, PLCD1, PLD3, PLPP1, PNLIPRP2, PNPLA6, PRKAG1, PRKCSH, PSAP, PTDSS1, PTEN, RNF5, RXRA, RXRB, SARDH, SC5D, SCARB2, SELENOI,
SGPP1, SLC25A10, SLC25A11, SLC25A16, SLC25A20, SLC25A3, SLC25A4, SLC25A5, SLC25A53, SLC37A3, SSH1, ST6GALNAC4, STARD10, STARD4, SULT1A1, SULT1A2, SULT1A3, SULT1A4, TNS3, TSC2, UGCG, YPEL2

Study: PMC3564263
